# Circulating tumor cell, Liver, Hepatocellular Cancer

Organism: Homo sapiens
Source: CellMarker 2.0
Tissue: Liver
Condition: Hepatocellular Cancer

Marker genes (3):
- MAGEA3 (MAGE family member A3): reported as MAGE3; experiment (PMID 32017145)
- CEACAM5 (CEA cell adhesion molecule 5): reported as CEA; experiment (PMID 32017145)
- BIRC5 (baculoviral IAP repeat containing 5): experiment (PMID 32017145)

Papers: Detection of Circulating Tumor Cells and Their Implications as a Biomarker for Diagnosis, Prognostication, and Therapeutic Monitoring in Hepatocellular Carcinoma. Hepatology (Baltimore, Md.) 2020 (PMID 32017145)
